cell-cell junction organization (GO:0045216)
Caenorhabditis elegans, WormEnrichr library GO Biological Process AutoRIF Predicted zscore

Set type: genes predicted for the term from their co-expression with genes already linked to it

Genes (200):
abts-3, acy-1, acy-3, aex-3, apa-2, apl-1, atgp-1, attf-4, B0198.3, bam-2, bug-1, C11E4.6, C29H12.6, C34F6.10, C35E7.4, camt-1, ccb-1, cdh-1, cdh-9, cest-19, cfi-1, che-12, che-3, clc-8, clip-1,
cpna-5, ctbp-1, cutl-26, daf-19, ddr-1, ddr-2, deb-1, dep-1, dgk-1, dnbp-1, dyc-1, dyn-1, dys-1, egl-10, egl-15, egl-19, egl-2, egl-30, egl-44, egl-8, ephx-1, eps-8, exc-5, exc-7, F10E7.9,
F10G8.8, F14B8.5, F25F8.1, F26F12.3, F28E10.1, F32B5.7, F42C5.9, F43B10.1, F54C8.6, F54E4.3, feh-1, fln-2, fmi-1, fmil-1, frm-3, gbb-1, gfrl-1, gid-2, gldi-9, gogo-1, gpa-7, gpb-1, H10E21.5, H11E01.3, hda-4,
hif-1, hlb-1, hlh-30, hum-4, inx-1, jac-1, jip-1, jmjd-3.1, jnk-1, jph-1, K05F1.6, K09F5.6, kin-2, kin-29, klc-2, klp-4, lad-2, ldb-1, lec-3, lev-10, lgc-39, lim-9, lin-14, lin-17, lin-2,
lin-59, lrch-1, madd-2, magi-1, mapk-15, max-1, mig-39, mpz-1, mrp-1, ncam-1, nep-21, nhr-1, nhr-3, nlg-1, nlr-1, nrx-1, olrn-1, pde-4, pitp-1, plc-1, plx-2, ptl-1, ptp-1, ptp-3, qui-1,
rbf-1, rgs-6, rhgf-1, rig-1, rig-3, rpm-1, rpy-1, rrc-1, sad-1, sem-4, shn-1, sipa-1, slo-1, sma-9, soc-2, spc-1, spv-1, stn-1, sup-37, syd-1, syg-1, syg-2, T13H5.1, T23F2.2, T28D6.4,
tag-278, tax-6, tln-1, tmc-1, tmem-24, tpa-1, ttx-1, ttyh-1, tub-2, twk-2, uig-1, unc-1, unc-10, unc-103, unc-104, unc-13, unc-14, unc-16, unc-18, unc-2, unc-36, unc-41, unc-43, unc-44, unc-51,
unc-53, unc-64, unc-68, unc-7, unc-70, unc-73, unc-79, unc-80, unc-82, unc-83, unc-9, W03G11.4, wdr-62, Y39G10AR.11, Y43F8C.3, Y54G2A.26, Y64G10A.7, Y73F8A.5, Y97E10AR.1, zag-1, zfh-2, zfp-1, ZK265.7, ZK287.1, zoo-1
